Early Endosome to Golgi Transport (GO:0034498)
Homo sapiens, Enrichr library GO Biological Process 2026

Set type: genes annotated to a Gene Ontology biological process
Resource: http://www.geneontology.org/

Genes (15):
- SURF4 (surfeit 4)
- RBSN (rabenosyn, RAB effector)
- RAB14 (RAB14, member RAS oncogene family)
- TRAPPC10 (trafficking protein particle complex subunit 10)
- RUFY1 (RUN and FYVE domain containing 1)
- LMAN1 (lectin, mannose binding 1)
- RAB6A (RAB6A, member RAS oncogene family)
- SNX8 (sorting nexin 8)
- BLTP3B (bridge-like lipid transfer protein family member 3B)
- STX5 (syntaxin 5)
- SNX1 (sorting nexin 1)
- STX10 (syntaxin 10)
- EHD3 (EH domain containing 3)
- ARL8B (ARF like GTPase 8B)
- RAB4B (RAB4B, member RAS oncogene family)
